# mmu-miR-25-5p

Organism: Mus musculus
Source: DIANA-TarBase v9

Targets supported by HITS-CLIP (8):
- Alg6 (ALG6 alpha-1,3-glucosyltransferase)
- Dgkd (diacylglycerol kinase, delta)
- Igsf9 (immunoglobulin superfamily, member 9)
- Itga3 (integrin alpha 3)
- Kdm7a (lysine (K)-specific demethylase 7A)
- Mospd2 (motile sperm domain containing 2)
- Prkar1a (protein kinase, cAMP dependent regulatory, type I, alpha)
- Pwp2 (PWP2 periodic tryptophan protein homolog (yeast))

Targets supported by qCLASH (1):
- Grk1 (G protein-coupled receptor kinase 1)
